Organism: Homo sapiens
Source: Harmonizome dataset Pathway Commons Protein-Protein Interactions
Set type: interacting protein
Association: protein-protein associations from low-throughput or high-throughput protein-protein interaction data
Measurement: association by data aggregation

Genes (8):
CDCA8, HDAC6, VAV2, BPGM, CSN2, PRLR, NMNAT1, VAV1

Gene list: NEK3
NIMA-related kinase 3. This gene encodes a member of the NimA (never in mitosis A) family of serine/threonine protein kinases. The encoded protein differs from other NimA family members in that it is not cell cycle regulated and is found primarily in the cytoplasm. The kinase is activated by prolactin stimulation, leading to phosphorylation of VAV2 guanine nucleotide exchange factor, paxillin, and activation of the RAC1 GTPase. Multiple transcript variants encoding different isoforms have been found for this gene.[provided by RefSeq, Mar 2009] (NCBI Entrez Gene Database, 4752)
Link: http://www.ncbi.nlm.nih.gov/gene/4752
